Organism: Homo sapiens
Source: Probes & Drugs

Targets (6):
- ALDH1A1 (aldehyde dehydrogenase 1 family member A1): biochemical pActivity 6.35
- HSD17B10 (hydroxysteroid 17-beta dehydrogenase 10): biochemical pActivity 4.7
- HTT (huntingtin): biochemical pActivity 4.65
- POLB (DNA polymerase beta): biochemical pActivity 4.35
- RORC (RAR related orphan receptor C): biochemical pActivity 5.45
- TSHR (thyroid stimulating hormone receptor): biochemical pActivity 4.5

Compound: WAY-334193
